Organism: Mus musculus
Source: miEAA, miRTarBase mature

microRNAs (1):
mmu-miR-34b-5p

microRNA set: Rnf144b
